Organism: Homo sapiens
Source: Gene Ontology annotations
Aspect: biological process
Evidence codes: IDA direct assay; IEA electronic annotation; IMP mutant phenotype; ISS sequence or structural similarity

Genes annotated directly (9):
- BIN1 (bridging integrator 1): involved in, ISS (occurs in cardiac muscle cell; part of negative regulation of ventricular cardiac muscle cell action potential)
- CAV1 (caveolin 1): involved in, IMP PMID:18923542
- CAV3 (caveolin 3): involved in, IEA; ISS PMID:22879586
- KCNE5 (potassium voltage-gated channel subfamily E regulatory subunit 5): involved in, IDA PMID:12324418; IDA PMID:18313602
- KCNH2 (potassium voltage-gated channel subfamily H member 2): involved in, IDA PMID:7604285; IDA PMID:8587608
- MIR212 (microRNA 212): acts upstream of, IDA PMID:22880819
- MIR29B1 (microRNA 29b-1): involved in, IDA (occurs in smooth muscle cell of the pulmonary artery; causally upstream of regulation of membrane repolarization) PMID:31553627
- NEDD4L (NEDD4 like E3 ubiquitin protein ligase): involved in, IDA PMID:21463633
- RGS4 (regulator of G protein signaling 4): involved in, IEA

Further genes annotated to more specific terms (13):
- MIR30D (microRNA 30d)
- MIR26A1 (microRNA 26a-1)
- KCNE3 (potassium voltage-gated channel subfamily E regulatory subunit 3)
- MIR103A1 (microRNA 103a-1)
- NEDD4 (NEDD4 E3 ubiquitin protein ligase)
- WWP2 (WW domain containing E3 ubiquitin protein ligase 2)
- KCNQ1 (potassium voltage-gated channel subfamily Q member 1)
- KCNE1 (potassium voltage-gated channel subfamily E regulatory subunit 1)
- LGI1 (leucine rich glioma inactivated 1)
- KCNE2 (potassium voltage-gated channel subfamily E regulatory subunit 2)
- KCNRG (potassium channel regulator)
- ADAM23 (ADAM metallopeptidase domain 23)
- ANK3 (ankyrin 3)

GO term: negative regulation of potassium ion transmembrane transport
Any process that stops, prevents or reduces the frequency, rate or extent of potassium ion transmembrane transport.
Identifier: GO:1901380
Synonyms: down regulation of potassium ion transmembrane transport; down-regulation of potassium ion transmembrane transport; downregulation of potassium ion transmembrane transport; negative regulation of potassium ion membrane transport
Parent terms: is a negative regulation of potassium ion transport; is a regulation of potassium ion transmembrane transport; is a negative regulation of cation transmembrane transport
Regulates: negatively regulates potassium ion transmembrane transport
Child terms with annotated genes: negative regulation of potassium ion transmembrane transporter activity (8); negative regulation of potassium ion import across plasma membrane (3); negative regulation of potassium ion export across plasma membrane (6)
